Mouse Motor Cortex-cluster-Enpp6+ Oligodendrocyte 1
Mus musculus, Enrichr library Azimuth 2023

Set type: marker genes of a cell type
Resource: https://azimuth.hubmapconsortium.org/

Genes (9):
- Panx1 (pannexin 1)
- Hexb (hexosaminidase B)
- Tgfbr1 (transforming growth factor, beta receptor I)
- Enpp6 (ectonucleotide pyrophosphatase/phosphodiesterase 6)
- Fam114a1 (family with sequence similarity 114, member A1)
- Inpp5d (inositol polyphosphate-5-phosphatase D)
- 4932435O22Rik (RIKEN cDNA 4932435O22 gene)
- C1qa (complement component 1, q subcomponent, alpha polypeptide)
- Gm13179 (predicted gene 13179)
